Set: Ras protein signal transduction (GO:0007265)
Species: Caenorhabditis elegans
Database: WormEnrichr library GO Biological Process GeneRIF Predicted zscore
Set type: genes predicted for the term from their co-expression with genes already linked to it

Genes (200):
aat-3, acy-1, aex-3, afd-1, agr-1, ags-3, ajm-1, alg-1, anoh-2, apb-1, apl-1, ark-1, arrd-4, asd-2, B0198.3, bam-2, baz-2, bed-2, bug-1, C02B10.3, C05A9.2, C05E11.3, C06B8.7, C14A11.2, C16H3.3,
C17H11.6, C29H12.6, C34F6.9, C35E7.4, cam-1, cbp-1, ccep-290, ceh-20, ceh-27, ceh-6, chd-7, chts-1, cls-3, cnt-2, coh-1, ctbp-1, daf-1, daf-19, daf-3, ddr-1, ddr-2, dep-1, dgn-1, din-1, dip-2,
dlg-1, dpy-21, dpy-22, dpy-27, dsh-1, ebax-1, egl-27, egl-30, epc-1, eri-12, F07C6.4, F14B4.1, F20C5.6, F26F12.3, F28E10.1, F33G12.6, F46H5.4, F47G4.4, F52G3.1, F53B3.5, F54E4.3, F57A8.1, F57G12.1, flcn-1, fmil-1,
frm-7, ftt-2, gei-4, gogo-1, gpb-1, grdn-1, grk-1, hbl-1, hlh-30, hmr-1, hpk-1, hst-3.2, igcm-3, jac-1, jip-1, jmjd-3.1, jnk-1, K09F5.6, K10C3.4, kal-1, ldb-1, let-19, let-526, lgl-1, lin-17,
lin-59, lit-1, lrch-1, lron-11, M02E1.1, mab-20, madd-2, magi-1, magu-2, mapk-15, mbk-2, mec-8, mig-10, mig-15, mig-38, miz-1, myrf-2, nab-1, ncam-1, ncx-3, nhl-3, nhr-1, nhr-4, nlr-1, nrx-1,
nsy-1, osg-1, pac-1, pha-4, pis-1, plx-2, pptr-1, pqn-41, pqn-80, pros-1, ptp-1, ptp-3, R04E5.8, rgs-1, rgs-6, rhgf-2, rho-1, rig-1, rpi-2, sam-10, sax-3, scd-1, scpl-3, sdn-1, set-16,
set-19, sma-9, smp-1, somi-1, sor-1, spat-3, spc-1, sup-12, sup-37, syd-1, syd-2, syd-9, syg-1, syg-2, T09B4.5, T28D6.4, tag-278, tcl-2, ten-1, tlp-1, toca-1, toe-4, tol-1, ttbk-7, ttx-1,
ttyh-1, unc-26, unc-34, unc-44, unc-6, unc-70, unc-73, vab-1, vab-15, vab-3, W03G11.4, W06H8.6, wnk-1, Y39G10AR.11, Y43F8C.3, Y54G2A.26, Y64G10A.7, Y67D8C.9, Y97E10AR.1, zag-1, zfh-2, zfp-1, zig-10, ZK287.1, zoo-1
